Gene list: sex organ
Species: Caenorhabditis elegans
Database: WormEnrichr library Anatomy GeneRIF
Set type: genes linked to the term through PubMed papers that mention both

Genes (10):
cdc-48.1, cul-2, egl-15, fox-1, hlh-2, ina-1, pat-2, sup-12, tra-1, vab-3
